ZNF41 (zinc finger protein 41)
Homo sapiens, TransmiR v3, ChIP-seq

Level 1: binding at a predicted promoter (6):
- hsa-mir-12136
- hsa-mir-4773-2
- hsa-mir-652
- hsa-mir-3978
- hsa-mir-6846
- hsa-mir-320b-2

Level 2: binding at a promoter supported by high-throughput data (1):
- hsa-mir-612
